GO term: reproductive system development
Species: Sus scrofa
Database: Gene Ontology annotations
Description: The progression of the reproductive system over time from its formation to the mature structure. The reproductive system consists of the organs that function in reproduction.
Identifier: GO:0061458
Parent terms: is a system development
Child terms with annotated genes: male genitalia development (1); reproductive structure development (95)
Aspect: biological process
Evidence codes: IEA electronic annotation

Genes annotated directly (1):
- DNAAF11 (dynein axonemal assembly factor 11): involved in, IEA

Further genes annotated to more specific terms (94):
A0A287AE08, A0A287AJR1, A0A287BNZ6, A0A4X1THN6, A0A5G2QTR7, A0A5G2RK49, A0A8W4FPD2, ACE, ADAM18, ADAM20, ADAM21, ADAM29, ADAM30, ADAM32, ADAM3A, AMH, AR, BMPR1B, C1H18orf63, CCDC182, CHD7, CYP19A1, CYP19A2, DMRT1, EIF2B2,
EIF2B5, F1RJL7, F1S4A3, FGF9, FOXF2, FOXL2, FSHB, FSHR, GATA1, GATA3, GATA4, GATA6, GJA1, HMGB2, HNF1B, HYAL3, I3L6Z4, ING2, INHBA, IRX5, KIT, KITLG, LHB, LHCGR, LHX1,
LOC100049687, LOC110256875, LOC110258345, LOC403333, LRP2, MAMLD1, NANOG, NEUROG1, NIPBL, NKX3-1, NPPC, NPR2, NR0B1, NR2F2, NR5A1, NRIP1, NUP107, PKD1, PSAP, PSAPL1, PTPN11, QSOX2, RARA, RBP4, REN,
SIX4, SLIT2, SLIT3, SOD1, SOX9, SRD5A1, SRD5A2, STAT5A, STAT5B, STRA6, TCF21, TFAP2C, TIFAB, TNFAIP6, WNT2B, WNT5A, WNT7A, WT1, ZNF830
